# PD091767

Organism: Homo sapiens
Source: Probes & Drugs

Targets (9):
- GABRA1 (gamma-aminobutyric acid type A receptor subunit alpha1): biochemical pActivity 7.68
- GABRA2 (gamma-aminobutyric acid type A receptor subunit alpha2): biochemical pActivity 7.68
- GABRA3 (gamma-aminobutyric acid type A receptor subunit alpha3): biochemical pActivity 7.68
- GABRA4 (gamma-aminobutyric acid type A receptor subunit alpha4): biochemical pActivity 7.68
- GABRA5 (gamma-aminobutyric acid type A receptor subunit alpha5): cellular pActivity 7.24
- GABRB1 (gamma-aminobutyric acid type A receptor subunit beta1): biochemical pActivity 7.68
- GABRB2 (gamma-aminobutyric acid type A receptor subunit beta2): cellular pActivity 7.8
- GABRB3 (gamma-aminobutyric acid type A receptor subunit beta3): cellular pActivity 7.24
- GABRG2 (gamma-aminobutyric acid type A receptor subunit gamma2): biochemical pActivity 7.68
